Disease: spinal muscular atrophy, Jokela type
Species: Xenopus laevis
Database: Alliance of Genome Resources disease annotations
Description: A spinal muscular atrophy that is characterized by adult-onset of muscle cramps and fasciculations affecting the proximal and distal muscles of the upper and lower limbs and that has material basis in heterozygous mutation in the CHCHD10 gene on chromosome 22q11.
Identifier: DOID:0081356
Synonyms: SMAJ
Parent terms: is a autosomal dominant disease; is a spinal muscular atrophy
Evidence codes: IEA electronic annotation

Associated genes (1):
- chchd10.L (coiled-coil-helix-coiled-coil-helix domain containing 10 L homeolog): implicated via orthology, IEA based on CHCHD10 (Hsa)
